Organism: Sus scrofa
Source: miEAA, miRTarBase mature

microRNAs (1):
- ssc-let-7g

microRNA set: MAP3K1
